Organism: Gallus gallus
Source: Gene Ontology annotations
Aspect: biological process
Evidence codes: IBA biological aspect of ancestor; IEA electronic annotation; ISS sequence or structural similarity

Genes annotated directly (4):
- CERK: involved in, IBA; IEA
- ORMDL1 (ORMDL sphingolipid biosynthesis regulator 1): involved in, IBA; IEA
- ORMDL2 (ORMDL sphingolipid biosynthesis regulator 2): involved in, IEA; ISS; IBA
- PLA2G15 (phospholipase A2 group XV): involved in, IBA; IEA

Genes annotated directly: involved in, IEA (13):
- ST6GALNAC6 (ST6 N-acetylgalactosaminide alpha-2,6-sialyltransferase 6)
- FUT7 (fucosyltransferase 7)
- A0A8V0ZPL7
- ORMDL3 (ORMDL sphingolipid biosynthesis regulator 3)
- CLN8 (ceroid-lipofuscinosis, neuronal 8)
- SGPL1 (sphingosine-1-phosphate lyase 1)
- ACER3 (alkaline ceramidase 3)
- ACER2 (alkaline ceramidase 2)
- CERT1
- TM9SF2 (transmembrane 9 superfamily member 2)
- PLPP2 (phospholipid phosphatase 2)
- LOC121113366 (neutral ceramidase-like)
- ACER1 (alkaline ceramidase 1)

Further genes annotated to more specific terms (53):
- AGK (acylglycerol kinase)
- ASAH1 (N-acylsphingosine amidohydrolase (acid ceramidase) 1)
- B3GALT1 (beta-1,3-galactosyltransferase 1)
- B3GALT2 (beta-1,3-galactosyltransferase 2)
- B4GALT3 (beta-1,4-galactosyltransferase 3)
- B4GALT4 (beta-1,4-galactosyltransferase 4)
- B4GALT5 (beta-1,4-galactosyltransferase 5)
- B4GALT6 (beta-1,4-galactosyltransferase 6)
- CEL (carboxyl ester lipase)
- CERS1
- CERS2
- CERS3
- CERS4
- CERS4L
- CERS5
- CERS6
- CLN6 (ceroid-lipofuscinosis, neuronal 6, late infantile, variant)
- DEGS1 (delta 4-desaturase, sphingolipid 1)
- DEGS2 (delta 4-desaturase, sphingolipid 2)
- FA2H (fatty acid 2-hydroxylase)
- GAL3ST1 (galactose-3-O-sulfotransferase 1)
- GALC (galactosylceramidase)
- GBA2 (glucosylceramidase beta 2)
- GLB1 (galactosidase beta 1)
- GM2A (GM2 ganglioside activator)
- HEXA (hexosaminidase subunit alpha)
- HEXB (hexosaminidase subunit beta)
- KDSR (3-ketodihydrosphingosine reductase)
- LOC107049673 (glucosylceramidase-like)
- LOC107050229 (glucosylceramidase-like)
- NEU2 (neuraminidase 2)
- NEU3 (neuraminidase 3)
- NEU4 (sialidase 4)
- PNPLA1 (patatin like phospholipase domain containing 1)
- PNPLA1L (patatin like phospholipase domain containing 1 like)
- SAMD8 (sterile alpha motif domain containing 8)
- SGMS1 (sphingomyelin synthase 1)
- SGMS2 (sphingomyelin synthase 2)
- SMPD1 (sphingomyelin phosphodiesterase 1)
- SMPD2 (sphingomyelin phosphodiesterase 2)
- SMPD4 (sphingomyelin phosphodiesterase 4)
- SPTLC1 (serine palmitoyltransferase long chain base subunit 1)
- SPTLC3 (serine palmitoyltransferase long chain base subunit 3)
- SPTSSA (serine palmitoyltransferase small subunit A)
- SPTSSBL (serine palmitoyltransferase small subunit B-like)
- ST3GAL2 (ST3 beta-galactoside alpha-2,3-sialyltransferase 2)
- ST3GAL3 (ST3 beta-galactoside alpha-2,3-sialyltransferase 3)
- ST6GALNAC4 (ST6 N-acetylgalactosaminide alpha-2,6-sialyltransferase 4)
- ST6GALNAC5 (ST6 N-acetylgalactosaminide alpha-2,6-sialyltransferase 5)
- ST8SIA6 (ST8 alpha-N-acetyl-neuraminide alpha-2,8-sialyltransferase 6)
- TLCD3B (TLC domain containing 3B)
- UGCG
- UGT8L (UDP glycosyltransferase 8 like)

GO term: ceramide metabolic process
The chemical reactions and pathways involving ceramides, any N-acylated sphingoid.
Identifier: GO:0006672
Synonyms: ceramide metabolism
Parent terms: is a sphingolipid metabolic process
Child terms with annotated genes: ganglioside metabolic process (16); glycosylceramide metabolic process (12); ceramide biosynthetic process (38); ceramide catabolic process (17)
